Organism: Homo sapiens
Source: Gene Ontology annotations
Aspect: molecular function
Evidence codes: IBA biological aspect of ancestor; IEA electronic annotation; IMP mutant phenotype; TAS traceable author statement

Genes annotated directly (2):
- IL7 (interleukin 7): enables, TAS PMID:2643102; IEA
- TSLP (thymic stromal lymphopoietin): enables, IMP PMID:11480573; IBA

GO term: interleukin-7 receptor binding
Binding to an interleukin-7 receptor.
Identifier: GO:0005139
Parent terms: is a cytokine receptor binding; is a growth factor receptor binding
